Gene list: X-linked intellectual disability, Nascimento type ORPHA:163956
Species: Homo sapiens
Database: Enrichr library Orphanet Augmented 2021
Set type: genes associated with a disease
Resource: http://www.orphadata.org/

Genes (101):
- COMMD8 (COMM domain containing 8)
- TSG101 (tumor susceptibility 101)
- SLC25A5 (solute carrier family 25 member 5)
- GON7 (GON7 subunit of KEOPS complex)
- BRK1 (BRICK1 subunit of SCAR/WAVE actin nucleating complex)
- GLA (galactosidase alpha)
- ATG4A (autophagy related 4A cysteine peptidase)
- UXT (ubiquitously expressed prefoldin like chaperone)
- GNG5 (G protein subunit gamma 5)
- POLR2G (RNA polymerase II subunit G)
- NOP10 (NOP10 ribonucleoprotein)
- DPM1 (dolichyl-phosphate mannosyltransferase subunit 1, catalytic)
- SF3B6 (splicing factor 3b subunit 6)
- TRAPPC3 (trafficking protein particle complex subunit 3)
- PLGRKT (plasminogen receptor with a C-terminal lysine)
- C5orf15 (chromosome 5 open reading frame 15)
- POLR2K (RNA polymerase II, I and III subunit K)
- PSMG2 (proteasome assembly chaperone 2)
- MAPRE1 (microtubule associated protein RP/EB family member 1)
- ARF4 (ARF GTPase 4)
- RAMAC (RNA guanine-7 methyltransferase activating subunit)
- TMEM50A (transmembrane protein 50A)
- MYL12B (myosin light chain 12B)
- NAA20 (N-alpha-acetyltransferase 20, NatB catalytic subunit)
- SNX6 (sorting nexin 6)
- OSTC (oligosaccharyltransferase complex non-catalytic subunit)
- RNF7 (ring finger protein 7)
- PDZD11 (PDZ domain containing 11)
- PSMA4 (proteasome 20S subunit alpha 4)
- NXT2 (nuclear transport factor 2 like export factor 2)
- ARL2BP (ARF like GTPase 2 binding protein)
- VBP1 (VHL binding protein 1)
- PSMC2 (proteasome 26S subunit, ATPase 2)
- NDUFA12 (NADH:ubiquinone oxidoreductase subunit A12)
- CHMP2B (charged multivesicular body protein 2B)
- PRELID3B (PRELI domain containing 3B)
- SELENOT (selenoprotein T)
- CDC26 (cell division cycle 26)
- VPS29 (VPS29 retromer complex component)
- MMADHC (metabolism of cobalamin associated D)
- DAD1 (defender against cell death 1)
- PSMA7 (proteasome 20S subunit alpha 7)
- VTA1 (vesicle trafficking 1)
- RAB9A (RAB9A, member RAS oncogene family)
- LSM1 (LSM1 homolog, mRNA degradation associated)
- ARPC3 (actin related protein 2/3 complex subunit 3)
- RPF1 (ribosome production factor 1 homolog)
- HPRT1 (hypoxanthine phosphoribosyltransferase 1)
- POMP (proteasome maturation protein)
- VAMP7 (vesicle associated membrane protein 7)
- DPH3 (diphthamide biosynthesis 3)
- UBE2A (ubiquitin conjugating enzyme E2 A)
- PSMB1 (proteasome 20S subunit beta 1)
- SYPL1 (synaptophysin like 1)
- RBM18 (RNA binding motif protein 18)
- MCTS1 (MCTS1 re-initiation and release factor)
- ATP6V0E1 (ATPase H+ transporting V0 subunit e1)
- C1D (C1D nuclear receptor corepressor)
- C14orf119 (chromosome 14 open reading frame 119)
- TXNDC9 (thioredoxin domain containing 9)
- MMGT1 (membrane magnesium transporter 1)
- COA6 (cytochrome c oxidase assembly factor 6)
- MED31 (mediator complex subunit 31)
- ATP5PF (ATP synthase peripheral stalk subunit F6)
- SNRPB2 (small nuclear ribonucleoprotein polypeptide B2)
- TMEM60 (transmembrane protein 60)
- TAF9 (TATA-box binding protein associated factor 9)
- LAMTOR5 (late endosomal/lysosomal adaptor, MAPK and MTOR activator 5)
- PSMA3 (proteasome 20S subunit alpha 3)
- VDAC2 (voltage dependent anion channel 2)
- PSMA5 (proteasome 20S subunit alpha 5)
- VPS26A (VPS26 retromer complex component A)
- TXNDC12 (thioredoxin domain containing 12)
- MRPS10 (mitochondrial ribosomal protein S10)
- DERL2 (derlin 2)
- GOLT1B (golgi transport 1B)
- RAB5IF (RAB5 interacting factor)
- GTF2A2 (general transcription factor IIA subunit 2)
- PSME3 (proteasome activator subunit 3)
- SRP14 (signal recognition particle 14)
- EMC7 (ER membrane protein complex subunit 7)
- C1GALT1C1 (C1GALT1 specific chaperone 1)
- PSMD10 (proteasome 26S subunit, non-ATPase 10)
- COPZ1 (coat protein complex I subunit zeta 1)
- SELENOF (selenoprotein F)
- NIPA2 (NIPA magnesium transporter 2)
- SELENOS (selenoprotein S)
- TRIAP1 (TP53 regulated inhibitor of apoptosis 1)
- RAB1A (RAB1A, member RAS oncogene family)
- BTF3 (basic transcription factor 3)
- BUD31 (BUD31 spliceosome associated protein)
- CNIH1 (cornichon family member 1)
- MED10 (mediator complex subunit 10)
- PPP6C (protein phosphatase 6 catalytic subunit)
- KGD4 (alpha-ketoglutarate dehydrogenase subunit 4)
- UBE2L3 (ubiquitin conjugating enzyme E2 L3)
- SEC61B (SEC61 translocon subunit beta)
- HCCS (holocytochrome c synthase)
- PSMA1 (proteasome 20S subunit alpha 1)
- MRPL18 (mitochondrial ribosomal protein L18)
- COPS3 (COP9 signalosome subunit 3)
